Organism: Homo sapiens
Source: miEAA, miRTarBase mature

microRNAs (21):
- hsa-let-7c-5p
- hsa-miR-100-5p
- hsa-miR-101-3p
- hsa-miR-125a-5p
- hsa-miR-128-3p
- hsa-miR-144-3p
- hsa-miR-16-5p
- hsa-miR-181b-5p
- hsa-miR-193a-5p
- hsa-miR-196b-5p
- hsa-miR-199a-3p
- hsa-miR-218-5p
- hsa-miR-224-5p
- hsa-miR-3188
- hsa-miR-373-3p
- hsa-miR-496
- hsa-miR-497-5p
- hsa-miR-520c-3p
- hsa-miR-744-5p
- hsa-miR-99a-5p
- hsa-miR-99b-5p

microRNA set: MTOR
